# regulation of acute inflammatory response (GO:0002673)

Organism: Homo sapiens
Source: miEAA, GO Annotations indirect mature

microRNAs (33):
- hsa-miR-1184
- hsa-miR-1236-3p
- hsa-miR-1247-3p
- hsa-miR-1289
- hsa-miR-1304-3p
- hsa-miR-224-3p
- hsa-miR-3194-3p
- hsa-miR-3198
- hsa-miR-335-5p
- hsa-miR-4294
- hsa-miR-4309
- hsa-miR-431-5p
- hsa-miR-4691-5p
- hsa-miR-4694-3p
- hsa-miR-4695-3p
- hsa-miR-4725-5p
- hsa-miR-4772-3p
- hsa-miR-522-3p
- hsa-miR-5691
- hsa-miR-6514-5p
- hsa-miR-6736-3p
- hsa-miR-6749-3p
- hsa-miR-6787-3p
- hsa-miR-6792-3p
- hsa-miR-6801-3p
- hsa-miR-6805-3p
- hsa-miR-6810-3p
- hsa-miR-6812-3p
- hsa-miR-6819-3p
- hsa-miR-6877-3p
- hsa-miR-6890-3p
- hsa-miR-7156-3p
- hsa-miR-924
